cell surface pattern recognition receptor signaling pathway
Arabidopsis thaliana, Gene Ontology annotations

The series of molecular signals initiated by a ligand binding to a cell surface pattern recognition receptor (PRR). PRRs bind pathogen-associated molecular pattern (PAMPs), structures conserved among microbial species.

Identifier: GO:0002752
Synonyms: cell surface PAMP receptor signaling pathway; cell surface pathogen receptor signaling pathway; cell surface pattern recognition receptor signalling pathway; cell surface PRR signaling pathway
Parent terms: is a innate immune response activating cell surface receptor signaling pathway; is a pattern recognition receptor signaling pathway
Aspect: biological process
Evidence codes: IBA biological aspect of ancestor; IDA direct assay

Genes annotated directly (2):
- LYK3 (protein kinase family protein / peptidoglycan-binding LysM domain-containing protein): involved in, IBA
- CERK1 (chitin elicitor receptor kinase 1): involved in, IDA PMID:19816132; IBA
